Factor: JDP2 (Jun dimerization protein 2)
Species: Homo sapiens
Database: GTRD 20.06
Method: at least one ChIP-seq meta-cluster of the factor in the promoter, -1000 to +100 bp from the transcription start site

Bound genes (2182):
RCE1, CDK4, USP34, MAX, ZNF674, AC009126.1, RAPGEF3, RNF213, SLC35B3, RER1, SRSF8, MIF4GD, KRAS, DBP, AL022313.2, TNRC6C, PIKFYVE, MIR4795, POLN, SNRNP200, AL360012.1, UBQLN1-AS1, PCNA, LIMD2, PABPC1,
NPEPPS, IBA57-DT, FBXO45, C2orf69, BTRC, ARMC6, RN7SL525P, PITPNB, ENSG00000279407, ENSG00000280554, SCAF4, WIPI2, SNORD118, ENSG00000265257, GMPS, AL161937.1, NELFE, DMTF1, MAPK1, AL020997.2, ZNF335, LRRC51, RTF2, CETN2, DNASE1,
PRKAB2, INO80B-WBP1, PHF20L1, ARPC1A, PXYLP1, C19orf73, MRPL45, SKA1, PEX16, FBXL6, KRT80, ENSG00000271002, SEC23B, PPP3R1, MYO9A, AC068580.1, SPTAN1, ENSG00000260774, TM4SF19-AS1, UQCC1, FAM86GP, CCNT1, ZC3H15, BRF2, TMEM41A,
SLC7A11, RPL5, AL162591.2, AC026471.1, INKA2, AP4M1, HOMEZ, LTN1, MIR3678, MRPL20, APOO, TNFAIP3, S100PBP, HERPUD1, LYSMD1, DCUN1D3, CHID1, TSC22D1, ENSG00000272741, BAG1, DYNLT2B, PIK3C3, BLOC1S4, H4C5, RPL8,
RPL37A, YARS1, ENTPD6, CTBP1, MTG2, UTP11, PUS7, TNFAIP1, CDC34, ORMDL3, SNHG3, RANBP3-DT, ACAP3, TRAPPC13, SSR1, ADRM1, CC2D1B, LOC105370532, LOC105371430, MADCAM1, MBD6, CSNK1A1, FRG1-DT, ENSG00000124593, DCAF13,
SLC38A4-AS1, TIMM21, AL139384.2, AC003991.1, HSPE1, TEX22, RNF6, PLPP1, HILPDA-AS1, ABCA3, TSPAN7, HMGN4, EXOSC7, NFE2L2, ENSG00000277602, CCDC124, IDH1, ENSG00000267751, DKC1, AKAP5, DNAJB2, ZWINT, HECTD4, GPR137C, HMGB1,
EXOSC5, AL353708.3, COL16A1, C11orf71, TNKS2-DT, SLC52A2, MITD1, AMZ2, ATP7B, XRCC2, AC010976.1, ENSG00000279610, DNMBP, THAP9, FSCN1, ZFP14, GPI, ADAM10, AC090844.2, JMJD4, PAF1, TBC1D25, NSDHL, CMTR2, RAD23B,
RALB, YIPF2, AL109945.1, NDUFAF3, CXorf38, FSTL4, ARMC7, PYCR1, COX6A1, BOP1, CRELD1, TSN, POP7, RPA2, RALBP1, RSRP1, MST1, PIGX, LRWD1, UBE2J2, RAD21, GATD1, FBXW5, SYNRG, HSP90AB1,
GON4L, DYNC1LI1, SKIC2, PIGP, YEATS4, ZFAND3-DT, U2AF1L4, NFAT5, HSDL2, FLVCR1, LINC00355, SCARB1, PCGF5, LETM1, FLVCR1-DT, SNAP47, LIAS, FADD, STOML1, MAP3K9-DT, NDUFA8, BLOC1S2, OSBP2, SLC39A13, FBXL19-AS1,
MEAF6, GTF2A1-AS1, ABHD5, PITRM1, ENSG00000249572, MMS19, GSKIP, NR2C2AP, CBX3, IREB2, ENSG00000272916, CPTP, RNF145, BMP2K, ATG5, ENSG00000280367, NCDN, MAGED2, SLC33A1, NUP107, GABPA, ENSG00000235035, USP36, HNRNPU, ZNF514,
ENSG00000257155, SENP2, DIDO1, SOS1, CCDC121, ETFDH, TBC1D5, RPL37A-DT, GGPS1, ALG11, PPP1R12C, ANK2, STXBP3, PSMD2, NCAPG, SREBF1, GRB2, ERI1, PATL1-DT, TBC1D8, UBAC1, GET1, NWD1, UQCR11, EEIG2,
PSME4, ARFGAP3, NUP98, NAMPT-AS1, SNORD55, CHMP1B, IRGQ, MORF4L1, ZFAND2B, MRPL30, TDRKH, ATP6V1A, WRNIP1, HK2, FAM151B, AOPEP, MOAP1, DYNLL2-DT, GPR155, H2AC21, ENSG00000248101, TRNT1, ASB7, UTP6, ERICH1,
ZNF865, RHOQ, ABCA17P, DCAF8, DNAJB6, LAMP1, ENSG00000283549, PPP1CB, AKAP1, EGLN2, MRPL17, CORO7, ANKRD40, SNHG11, WDR43, DTYMK, ICMT-DT, ENSG00000254979, POLR2H, NUTF2, CBX4, ENSG00000236269, SIRAL2, JUND, NTPCR,
NDUFV2, ARF4, DCK, POLE3, ZNF517, ENSG00000272853, PWP1, ENSG00000272645, DEDD2, SEC14L1, CAPZB, TMEM170B, UBXN2B, CDCA5, DDX42, ZNF7, ATP6V0E2, TBCC, PPP1CA, GAA, AL442128.2, IER2, ANGEL1, NME7, AP1AR,
Z82244.2, FAF1, GPN1, RNF170, RPL23, SLC71A2, KHK, MRPL14, WASHC4, YWHAZ, DTD1, SPECC1L, AL158835.2, LINC01366, PTOV1, RTL10, LOC101929270, ENSG00000239969, R3HDM2-DT, SUPT7L, TM9SF2, SEC16A, FAM120B, ENSG00000205464, RN7SL1,
MCM3AP-AS1, SYS1-DBNDD2, ATG7, RAD9A, ZYG11B, PPP1R11, MAFA, MAPRE2, NAA25, MIR3912, STX18, ENSG00000272888, VPS8, SNAPC2, TDP1, CTBP1-DT, FBXO34-AS1, ERP29, DNAJC27, MRPL49, NAA16, RBBP7, RBAK, HNRNPM, ENSG00000278144,
DENND2B, CSNK1G3, PPM1F, AP001189.5, HAGH, ENSG00000278952, ABCE1, TOR1AIP1, SSU72, NCSTN, RAD1, PTCD2, SMIM26, CDYL-AS1, LDHA, ENSG00000259522, ZSWIM3, GID8, ENSG00000270332, ENSG00000262879, ENSG00000261431, ZNF684, PRELID1, CANT1, TRA2B,
EIF2S3, ZNF559, CRKL, MCM8, AC064836.3, ZC3H3, RMND1, NAF1, ENSG00000260992, ENSG00000230570, TOLLIP, C11orf24, UNC79, ACTB, FITM2, CDYL, HAUS3, NDEL1, MLXIP, SAFB, SKI, PPP2R2D, NARS2, CMIP, DENR,
YPEL1, LRRIQ3, C6orf52, YRDC, GZF1, ACACA, ACBD4, MRPS33, STK38, APTR, LOC124902769, CYSRT1, BCL2L14, GCDH, BLZF1, GTF2IRD1P1, SSH1, SLC9A1, ERCC5, CIMIP6, INTS11, ENSG00000119812, MED26, SSX2IP, TPRG1L,
SMAP1, PDXP, RPL10A, IMPDH2, PDXP-DT, HOOK3, ENSG00000267852, VPS51, NIPA2, SMPD4, CASP3, ZBTB40, FMNL3, AHI1-DT, ENSG00000275646, RWDD3-DT, FUNDC2, ENSG00000253720, ENSG00000260498, ENSG00000281501, PRPF39-DT, ZDHHC20, USP10, UBA52, NT5C2,
PARD6A, KNTC1, ADPRS, IRF2BPL, NAPB, CABIN1, MRPL38, ENSG00000259943, CRTC1, ANKRD11, TK1, BUD31, HGSNAT, METTL9, COPG1, SPAST, RRP1, TTLL12, BCL9L, SENP8, ENSG00000272162, HSPE1-MOB4, SCFD2, ENSG00000231840, PIGS,
ZFAND2A, UBE4B, LINC01091, SKIC3, ZNF106, LINS1, DMTF1-AS1, ATP13A4, RPS4XP16, ZNF696, TMEM222, MSH2, ZNF460, PRPF6, MTA2, MROH1, RPL4, RANBP1, CRK, CCDC97, CBR3-AS1, ENSG00000271361, MRGBP, STKLD1, ENSG00000259066,
MVB12A, RAB3GAP2, ST20, SNX13, AC116036.2, AC067930.1, NR1H2, TEPSIN, TBL3, HCFC1, BTG2, TMED9, ENSG00000282682, HPS5, ZNF775, ACOT8, NRBF2, IER5, MLH1, ARMC5, AL023803.3, RALGDS, ZDHHC3, ENSG00000272663, C4orf33,
EEF1A1P23, ST20-MTHFS, STIM2-AS1, PGBD4, ZFP69B, COX18, TPT1, MATN1-AS1, HSF1, RPL9, ZIK1, NR3C1, EFCAB5, AL139099.4, LDAH, MTG1, ZNF420, PARP6, ODAD1, ENSG00000151327, CPNE1, VPS11, NISCH, DNAJC9-AS1, AP4E1,
LPIN2, CASP9, BORCS8, ENSG00000163156, UBL7, CDCA4, THG1L, ARL5B, AHI1, ENSG00000255518, RPL38, NEIL2, ZNF527, PHF19, HNRNPA2B1, HECA, ACO1, LIN54, FZR1, NTNG2, TRIM31, PLOD3, HAUS6, CHMP2B, KDM2A,
OSTF1, CACUL1, STX18-AS1, INO80C, KCTD13, PC, BCL6, ILF3-DT, MIR4727, WNT10A, IST1, MAGOH, KIAA1143, IFT172, NUF2, DCAF16, TRIT1, ENSG00000259984, NR4A1, OAZ1, ENSG00000166848, NINJ2-AS1, LINC01923, STX12, EIF3E,
KCTD16, RAB4A, ZYX, ATP6V1E2, NPEPPSP1, ATP5MJ, AQR, TASOR2, ICMT, KRR1, MBD1, CHCHD4, CBL, IARS1, DNAJC5, NUCB1, ENSG00000242337, TRMT44, EEF1A1, CARS1, TENT5C-DT, C11orf68, NUDT3, EDEM2, MTIF2,
FLNC-AS1, DNTTIP1, GAREM1, CCDC102B, STX6, DLEU2, PRMT9, AC016257.1, AC243585.2, CDPF1, PIGN, ENSG00000272172, PDPR2P, FPGT-TNNI3K, EIF2S2, ULK1, GFER, TIMM29, AC110285.6, LMBR1, ANKH, ALKBH6, FO704657.1, SUGP2, PRDM4,
ENSG00000180385, FBXW8, HOXB9, TENT5C, MTFR1, ENSG00000273184, PIP5K1B, DLGAP4, KIAA0586, PDAP1, LYSET, MORN1, RNF19A, PIAS4, TRNAU1AP, ATP6V1G1, RTN4, CCNL2, ENSG00000267261, SLC7A1, EIF4G3, MGA, RSRC2, AL157813.1, ACYP2,
CUTA, SPAG1, DDX19A-DT, ENSG00000227775, ANO10, PLEKHH3, RAB5C, COPB2-DT, SUPT4H1, LGALSL, ARSK, EID2, CYRIB, OXSM, ZNF706, MIR4453HG, KIAA0319L, PFAS, ORC4, UBE2K, ATP2B1, MRPL24, NDUFA3, MSMO1, TRABD-AS1,
BABAM2, EXOSC9, MYORG, NFRKB, PARN, HSD11B1L, SLC44A1, PLRG1, LINC02470, EMC1-AS1, ANKRD26, LARP4B, SIK3, ENSG00000245750, ENSG00000176124, ERLIN1, SNORD18C, YWHAH, NGLY1, FBXO31, PTPN23-DT, PLCB3, MYH9-DT, RPS6KB2, LINC02288,
AC007881.3, CFAP410, ZFYVE27, UBXN7, TSEN15, ASCC1, SRM, RPP38-DT, AL031432.3, EDEM1, ENO1-AS1, RILPL2, ENSG00000262001, ENSG00000203441, TMED3, ENSG00000111780, MORC3, RPS6KA3, CCNG1, RNF43, SRPRA, ZDHHC4, PTPN2, GLUD1, NSFL1C,
ENSG00000261029, NDUFAF8, ARRDC1-AS1, ZFX, RN7SKP175, PDIK1L, GNB2, ZXDC, RETREG3, RRP12, TOLLIP-DT, STARD6, MAP2K7, VDAC3, LDLR, BMP2K-DT, ENSG00000259238, DDI2, KLHL22, ZFP90, LIAT1, SIGIRR, TUBG1, ENSG00000267477, TMBIM4,
TSSC4, ZNF280B, KIFC2, SEPTIN9, CLBA1, COQ10B, GTF2A1, ZNF536, AC009309.1, MAPKAPK5, GLYCTK, C1orf159, ENSG00000256100, EXOG, BUD23, KIFAP3, ZNF329, CBLL1, YIPF5, RWDD3, SLX4, FBXO15, HSPA8, EDRF1-DT, REV1,
LOC124904917, FAM32A, TMEM127, PSMA3, MAST2, SLC38A12, IFT88, RAB4A-AS1, WDR82, DYNLL2, C2orf92, MEST, TCAIM, BICDL1, GPATCH11, OXA1L, SLC1A5, TCEANC, RASSF1, COQ2, PARP2, MOK, ENSG00000248925, REPIN1, RBM17,
CENPS-CORT, ZNF576, INPP5K, TAOK2, RBM15B, RIC1, CUEDC1, RDM1, PIM1, USPL1, QTGAL, GTF3C1, CPLANE2, LOC100996437, AC242426.2, SMAD5, AD000671.3, HMGB3P22, COP1, POLA2, RNU5E-1, GPAA1, ENSG00000255508, PRKAB1, SNRNP70,
ATF3, PRKRIP1, RNU5D-1, SAP30BP, STK17A, AC005759.1, ING5, WFDC3, HDAC7, TUT4, GTF2H1, MCRIP1, ZMPSTE24, AKAP1-DT, LOC101927702, AGR2, DISP2, TDRD7, RNF24, ENSG00000215464, PDHB, CLIC4, COPB2, NECAP1, LRRC59,
PNKD, IRF2, BICRAL, LINC02453, IPO4, EMC6, SRRD, STK40, USF1, S100A11, AC084082.1, COA8, CWF19L2, GATC, PSMD3, SH3KBP1, MAPKBP1, CASD1, SDE2, MFN2, GDPGP1, UFD1, TSPAN31, DNAJA3, DLGAP4-AS1,
MEF2A, AC013394.1, MIF4GD-DT, SRSF10, GATAD2A, ZFAND3, RETSAT, RBM47, AL139288.1, TXNL1, GHITM, COMMD8, TTC3, RNY3, P4HA1, SNORA14B, ENSG00000269388, RNF123, AL359636.1, TAX1BP3, SUV39H2, SYNJ1, ATP7A, DHX34, PATL1,
AC134043.2, C1orf74, MIF, ENSG00000247199, AFTPH, AC117394.2, NUP214, ENSG00000260213, MED29, USP32, INTS4, CHERP, COPS8, ATP5MC1, CHMP4B, MAP3K9, ZNF22-AS1, AHCYL2, DUSP10, XPC, SMG9, ZNRF2, LGALS12, ANAPC16, RBM4,
RPS3A, ZSWIM6, ZBTB10, ENSG00000272146, EXOC6, PARK7, ALKBH4, LIPE, PDLIM5, EXOSC8, ARSG, PER1, ERG28, DTL, DOLK, HSP90AA1, NOL10, TIPARP, CARNMT1, TECPR2, DALRD3, PAFAH1B1, HERC4, INO80B, LNCATV,
UNC50, ENSG00000188223, GAK, LOC124907725, DNAJC27-AS1, SMG5, OXA1L-DT, RAB35-AS1, USP22, BAG5, MTHFD1L, ENSG00000215447, SEPTIN7P2, LINC01144, SPPL2A, RPS28, PPM1K, INPP4A, PRPF3, NMT1, SELENOO, SAFB2, AP1M1, MIR378D2HG, AFF1,
LGALS3, STT3A, WDR20, DSN1, YWHAB, TGFB1, HILPDA, PRPF39, AAMP, MKNK1, PIERCE2, RPS16, MORN5, TEX264, RFT1, SH3GL1, MIR1538, ISCU, MIR5696, SQLE, TSC22D1-AS1, NDUFA12, ZFTRAF1, RPL36, GNAI3,
RNF149, ERI2, TMEM116, ANAPC11, ZFAND2A-DT, CLUH, MIR191, BCL2L15, TSEN2, RSBN1L, OSCAR, ZNF594-DT, DERL2, HOXA-AS3, CHORDC1, ZNF217, UBE4A, ENSG00000226853, TOMM20, SIRT6, PHF23, MDM4, AKIP1, GPCPD1, EP400P1,
LSM5, ABHD10, ATP1B3, RACGAP1, ARHGAP45, PRR3, POLRMT, ZNF79, ZZEF1, SLC35H1, FRA10AC1, IMMT, DCPH1, ENSG00000255663, KHDRBS1, PURB, SHLD3, PIGT, GTF3A, RAB3A, DPP9, PIGM, TMEM39A, CLPTM1L, Y_RNA,
DRAP1, RPS23, ENSG00000277524, PTOV1-AS1, PPAT, EHMT1, ACOX3, SAE1, ATP2B1-AS1, CBX8, SF1, GEMIN2, ZFX-AS1, TBCD, TMEM91, ATP9B, SARDH, AC010336.1, SLC25A1, AC106028.2, TDRKH-AS1, RAB20, AP001062.2, BAMBI, CDC45,
ZNF341-AS1, SHLD2, SETD9, CNOT4, ENSG00000236021, RBAK-RBAKDN, TM2D3, TMEM175, AC008764.6, ENSG00000223745, CHD2, AP000936.1, SACS, PAXBP1-AS1, TMX1, RABL6, ENSG00000279086, BICD2, AC026202.2, RERE, PTPN23, SNORD18B, TRIM28, HASPIN, RASSF1-AS1,
ESYT2, XPO7, PTK2B, PELI2, NELFCD, ENSG00000260806, TOM1, SMPD1, ENSG00000245958, MYCN, TIMM44, MLF2, TRAP1, MIER1, EXOSC10, TMEM70, RANGAP1, MAD2L1, SPECC1L-ADORA2A, USP28, IL5RA, CD2AP, AKR7A2, ENSG00000267059, MRPL57,
KXD1, RBM42, IGF1R, CYCS, BRK1, RPL27, THOP1, RPPH1, LYRM1, HEXA-AS1, ABCF3, NFX1, BSG, ZNF555, ELMOD3, TMEM50A, SPAG9, CNOT11, UBAC2-AS1, BTG2-DT, CNTROB, HAUS5-DT, IBA57, TARS1, ENSG00000228327,
FLJ30679, ZNF175, HEXA, PHPT1, PPP2R5B, DIABLO, AKAP10, ENSG00000273674, DONSON, YTHDF1, ZNF12, HSPD1, HNRNPH1, AC137590.2, ENSG00000247735, RAD23A, RPS8, TOMM6, NUDT13, TNPO1, ENSG00000270269, FGFBP3, KLHL2, MIR7-3HG, AC010319.3,
CDAN1, ENSG00000273812, RBM7, RRP7A, SIPA1L1, PCGF6, GNAS, DNAJC30, ATF6B, GAS7, RNASEH1, AC100778.3, MCM3, ASPSCR1, RBKS, PPP1R21, E2F1, TRIM11, HNRNPL, RDM1P5, BTG1, AKT1S1, LOC105370103, OCIAD1, PELP1,
UQCRC1, RPL18, GNB1L, HGS, ENSG00000258017, MRPS23, AKAP17A, KATNIP, POFUT2, LOC105370777, CHD8, SERTAD1, NOC4L, ENSG00000256500, GTF2IP12, STK4, ENSG00000277460, VPS4B, LINC01353, MAPK6, LINC02482, NEMP1, MED11, PFDN1, STYX,
LIMA1, CMTR1, TMBIM6, POP4, NUP50, CCNL1, SLC36A4, ENSG00000235910, CLP1, R3HDML-AS1, AP2M1, CDKN2AIP, KIF22, LAMTOR3, MIR3188, MAPK8IP3, EIF5, AMZ2P1, ZNF784, TM9SF3, ATP13A1, NUDCD3, HNF4A, NUP188, RANBP3,
RSL24D1, EID2B, HDAC2, H2AC12, SLC66A1, ENSG00000225975, CDK12, ZFP36L1, MCOLN1, FXYD2, CIAO1, CINP, JSRP1, TMEM63B, BIRC2, DSG1-AS1, DDIT3, ATP6V0E2-AS1, SMG1P3, NUP50-DT, ZNF747, NCAPG2, UMAD1, ITGAE, AKAP13,
CYBC1, ENSG00000267375, SF3B5, SBNO1, WIPI1, PDRG1, ENSG00000268858, ENSG00000260608, PAOX, CACTIN, USP34-DT, DLGAP1-AS6, MGMT, MTCH2, MRPL12, PSENEN, NOB1, CAMK2D, PUSL1, SLC31A1, PGAM1, NUSAP1, KMT5B, PRMT5-DT, PRPF31,
AC074327.1, CYB5D2, TK2, RRAGC-DT, ENSG00000279865, MIR5695, PPFIA3, ZNF184, PDCD6, LSG1, LOC101927687, LRRC14, AL138995.1, RNASEH1-DT, DHDDS, LACTB2-AS1, STIM2, CERT1, PEAK1, ATP6V1F, XRCC1, AC017083.1, LINC00886, ATAD3A, DTWD1,
USP39, TTLL5, BTBD7, GPAM, MVD, ACTN4, AL139424.1, MCM7, TUBA1B, SNX18, ZDHHC7, TMEM14B, GNPTAB, STAG1, CDKN2C, MAPK14, ANKRD10, NUDT18, COX7C, C8G, TBCA, DCAKD, MIR4512, TMEM160, ANTKMT,
HDGF, AC004895.1, TMEM79, F8, TRAPPC3, ASXL2, TNKS2, SNAI3-AS1, PIAS2, TPD52L2, ENSG00000170919, LRRC1, ANAPC2, HINFP, REXO1, KLHDC10, SUN1, MEF2C, TMEM187, ENSG00000228144, RBM33-DT, SMIM14-DT, ANAPC5, RAD50, RBM12,
PPM1A, MRPL36, ZNF2, C1orf122, MYPOP, ZNF611, PLEKHG5, R3HDM2, TIGD5, SURF6, GCNT1, ZNHIT1, ALG5, ENSG00000228293, ZFYVE26, MATR3, USP21, ICAM2, RPP38, MRPS6, ARF1, RAD18, FAM151B-DT, MARS1, AGO1,
CIB1, SPTBN4, TMEM201, ELOC, PPIL4, ENSG00000196295, NAMPT, MIPEP, ZNF594, BCKDHB, CDS2, XRCC5, LARP1, KLF10, HEXD, GTSE1, MRFAP1L2, ABTB1, RPL3, AC010271.2, ACTR1B, PPP6R1, CENPS, ZNF84-DT, LARP1B,
LARS1, GSK3A, EIF3K, SHC4, EVI2A, ENSG00000175779, TSSK3, FANCA, CHMP5, HMBS, CHCT1, ACD, EIF2S1, ENSG00000228393, TEX30, COPS8-DT, ATF7IP, PAICS, ANKRD24, NKG7, TBC1D10A, DOP1B, SLC3A2, ZNF84, MED4,
PIK3R1, ZNF180, WDR53, TBC1D17, TUT1, COA5, SMIM14, WDR81, ENSG00000259053, HAUS5, CWC25, WDR73, PRKAR2B, LSM2, ENSG00000250938, PCGF3-AS1, GARS1, RNF126, RECQL5, SCAP, SPRTN, OPA1, RGS5, ABI1, PAPSS1,
EIF2AK1, CARS2, SLC35F5, TRMT6, IP6K1, PPP1R15B, ASNSD1, DDX18, PIK3IP1, DFFA, EIF2B1, ISG15, ZNF169, ESYT1, PSAP, PEX10, LOC101926907, METAP1, RAC1, CAT, SENP3, MRPL20-AS1, ENSG00000268133, PGS1, UBE2V2,
SNORD46, AC104662.2, ATP5PF, PLXDC1, TMEM219, SPHK2, ATXN1L, SLC49A4, ZNF675, ZNF554, DDA1, CPSF3, UBA1, NAGK, ATPSCKMT, AC022146.2, MAP4K1, RAP1GAP2, DCTPP1, RHOT1, DHTKD1, NAA15, INTS6, KIF3B, ZBTB21,
ZNF547, TTC28-AS1, ZNF674-AS1, CCPG1, COPA, NMRK1, CDC6, CCDC51, CHMP2A, FOSL2, ZNHIT2, RPS6KB1, RPL22L1, EFCAB11, ARPC2, AP1S1, FAM220A, PPFIA1, PARD6B, NSMCE2, SP4, ZBTB33, SSU72-AS1, SKAP2, CEP19,
ENSG00000213904, TFRC, ENSG00000279227, STXBP1, ENSG00000270761, SURF4, UBTF, MKS1, NAPEPLD, HIBCH, UBE2F, BRD2, ARID4B, CREBBP, DLL1, MFSD11, N4BP1, COG6, POLR2M, BRWD3, TRUB1, FNIP2, AC005332.1, ATP2A2, ANLN,
CPXM1, NECTIN2, TMEM14B-DT, REXO2, RAB24, TPR, CENPT, P4HB, PIK3CB, EIF1, NDST2, CSK, CCS, ENSG00000260729, AL118558.3, FRS3, MTHFSD, SLC67A1, ENSG00000224311, MTRFR, ENSG00000262660, PTBP3, SNX12, NPRL2, ADISSP,
CTNNBL1, ZBED4, PRIMPOL, CKS2, DDX19A, DDB2, TELO2, RCC1, NDUFV3, CMC1, EIF5A, NBN, TFAM, NUMA1, ZNF185, IDH3B, EMC7, UBN2, CRAMP1, NXF1, TIGD2, SNORD43, UBAC2, TXNDC16, HM13,
GVQW3, PMM1, SART1, CCDC47, TFPT, EFHC1, EMC3, BMPR2, GLCCI1, AC104187.1, LIPA, UBQLN1, TAB1, H2AC6, RNF139-DT, SEPSECS, C18orf32, CBX6, SRSF2, TRAPPC1, C2orf76, GPSM3, ARL16, RN7SL832P, WDR18,
MALAT1, ARMC8, GINS2, GDF15, DEPDC5, LOC100507250, DDX23, MRPL44, AFMID, NAT9, SDCCAG8, YKT6, AL513320.1, FAM13A, CD47, CCDC93, EPM2AIP1, ENC1, CKAP2L, NKTR, KYAT1, DAD1, ENSG00000269026, SQLE-DT, BCKDHA,
FBXO38, LIMK1, ENSG00000228624, INTS7, HMG20A, SRSF1, ENSG00000260101, C5orf22, TTC1, FMC1-LUC7L2, EXOC8, PPM1K-DT, TRIAP1, UXS1, PA2G4, NPM1, CCDC127, ENSG00000261459, SNORD27, COX8A, SLC5A3, NOP56, DCAF7, ENSG00000267265, ILF3,
TFB2M, PCBP1-AS1, ENSG00000259003, EZH1, IRF2-DT, RAN, DYNC2I1, RPL13A, NEDD4, WASHC5, YES1, ENSG00000141979, NEAT1, MIS12, PITPNA-AS1, XXYLT1, RNF7, UBE2F-SCLY, PAK1IP1, IFT20, TLE6, HEATR5B, WDR89, ALKBH5, TRMT2A,
CTSD, SDHA, SF3B1, DMXL1, STAT1, SYS1, MAPKAPK5-AS1, BCL9, TRAM1, RNU5A-1, MYCBP, BAG3, UBXN4, PELP1-DT, SLC25A32, MAP2K3, SNORA37, CANX, CRPPA-AS1, KARS1, ZNF653, CKLF, TPRKB, RIOK3, ZNF526,
STK4-DT, SPDL1, PPA1, TMA7, AATF, RAB5IF, SPATS2L, CASP2, SMC2, FAHD1, AP3D1, FBXO34, INTS6-AS1, ASB16-AS1, TRAPPC2B, ENSG00000267120, UBALD2, SAP30-DT, HSPH1, SIX5, THAP12, ZNF3, KIF15, ENSG00000272057, CCDC87,
TMUB2, WDR59, PAPOLA, ARHGEF37, MRPL55, ZFPL1, TMEM250, CNNM4, ENSG00000250644, MIS18A, C18orf54, XPO5, PAIP2B, METTL15, SSNA1, SNAP23, CDK2AP2, MRTFA, LINC-PINT, MED15, ENY2, RAB11A, TOP2B, OGFOD3, ENSG00000272556,
ENSG00000228782, LINC01409, RELCH, ENSG00000279602, CDK11B, NUP153, LOC107986277, SLC4A1AP, GTSE1-DT, ENSG00000258186, RFX2, TOPBP1, CDK11A, MIR7-3, CNST, ENSG00000272657, DBI, ATP6V1C1, ING1, SNORD25, FRG1, MRPS15, NUDCD1, CDC27, CBX1,
RHOT2, GTF2F2, NOLC1, TLE4, ATP5MC2, PIMREG, NHERF1, CISD1, ALYREF, SCLT1, RMDN3, PRCC, NSUN6, WEE1, WDTC1, SNORD26, KANSL3, LRRC8A, CCT5, LINC03146, BRIX1, ELP3, RPA3, C12orf75, LARS2,
KCTD6, SYCE2, AC004156.1, AKIRIN2, RIMOC1, ZCCHC4, NOXO1, IQGAP1, C4orf36, CCAR2, ESCO1, EID1, ZNF551, ZBTB14, ELL, CUL3, GMCL1, PDP1, AL008635.1, NUB1, CENPU, FBXW7, VCPKMT, RAB1A, ENSG00000248503,
PRMT5, FMC1, PPP1R35, OPA3, PSMD8, LUC7L2, EXOC1, ENSG00000273734, DSCC1, ERLIN2, PGAP2, RAP1GDS1, FPGT, LOC124900275, CEP83, SDHB, ENSG00000232065, SLC38A9, GBA1, MED9, EEF1D, ENSG00000272104, XPO6, IFT140, RAB35,
TYW1, GTF2H3, HK2-DT, AK7, TRMT61B, THADA, ENSG00000197912, WDR4, ZHX3, HES4, C4orf46, ZNF747-DT, RNU11, BUB1B, ENSG00000276089, UQCC4, SPATA1, STT3A-AS1, DYNC1H1, GRHL1, ZC3H10, SCO2, CBLL1-AS1, MNT, RFC3,
TMEM43, STRIP1, RNU5B-1, MPHOSPH6, PCGF3, OIP5, SEPTIN7P13, SNORA21, C15orf40, KATNAL2, VTRNA1-2, SUPT5H, PI4K2B, CEP170, ARHGEF18, IFNAR1, ZNF567, SAP30, MYH9, TUBD1, SRBD1, LOC127814295, RNF186-AS1, PHF13, UBL7-DT,
GNAI2, LSS, TGIF2, SEC61A1, TXN2, ERCC1, MEX3D, LRP3, USP8, ENSG00000064489, VMA21, NDUFC1, POLH, SNAPC5, AKAP8, AC011939.2, TIMM9, LOC101927572, UBTD1, OSTM1, GPBP1, CKLF-CMTM1, MIR22HG, DUSP1, SMARCAD1-DT,
OSER1-DT, HPS4, NUBPL, OTUD1, RABIF, ENSG00000260526, APH1B, PREB, RNF139, ENSG00000260404, ZCCHC24, SKA3, PPIF, DAGLB, NCOA5, LINC01275, RPS29, ZNF559-ZNF177, NDUFA7, POLR2D, DHX35, IFT81, AC242426.3, ILF2, ENSG00000167774,
MYO15B, CIRBP, SMARCAD1, TRIM35, MPHOSPH9, MEF2D, FOSB, AC074286.1, PPCDC, SLC9B1, USP14, SNHG1, FAM131B-AS2, PTTG1IP, UBR4, ENSG00000254536, FAM193A, ARGLU1, FBXL19, ENSG00000269038, TFG, KIF18A, MED13L, TMX3, H6PD,
SAP130, GATD1-DT, NAA50, SIL1, STAG1-DT, HAX1, FKBP15, MAGOH-DT, EIF3A, AL590714.1, U2AF2, AP2B1, ROCK1, CLCN5, FOXRED1, NAT10, CYB561D2, AC010504.1, SDR39U1, CUL5, EDRF1, AC005696.1, ORAI1, PCDH9, ACAD9,
SRRM5, MLLT3, XPOT, GNL1, FAU, TPM4, TGIF2-RAB5IF, ITGB1BP1, MAP1LC3B, TOP1, LIN37, UCKL1, CCAR1, MAGEF1, SEC22C, TPCN2, MBD5, ANAPC10, PCMTD2, CRLF3, ENO1, AL355075.4, SPEN, AC139530.1, MZT2B,
METTL2A, ATP6V1D, ODR4, RPL7P30, RAP2B, C1orf226, POLR3E, OSER1, DDX51, C9orf43, TMEM41B, ATMIN, PLA2G6, SBF1, NAE1, RCBTB2, HAPSTR1, HNMT, IPO11, AP2A2, ENSG00000245904, ENSG00000273270, RBM39, MARCHF8, RRAGC,
BCAS2, RFXANK, PUDP, OLA1, TRIM23, CIC, DCUN1D4
